Organism: Homo sapiens
Source: miEAA, miRPathDB GO Cellular component mature

microRNAs (1):
hsa-miR-34a-5p

microRNA set: synaptobrevin 2-SNAP-25-syntaxin-1a-complexin I complex
